# C-C motif chemokine 19 receptor activity

Organism: Macaca mulatta
Source: Gene Ontology annotations
Aspect: molecular function
Evidence codes: IBA biological aspect of ancestor; IEA electronic annotation

Combining with the C-C motif chemokine 19 (CCL19) and transmitting the signal from one side of the membrane to the other to initiate a change in cell activity.

Genes annotated directly (1):
- CCR7 (C-C motif chemokine receptor 7): enables, IBA; IEA

Identifier: GO:0038117
Parent terms: is a C-C chemokine receptor activity
